Organism: Homo sapiens
Source: Harmonizome dataset HMDB Metabolites of Enzymes
Set type: metabolite
Association: protein-metabolite associations by manual literature curation
Measurement: association by literature curation

Genes (80):
PITPNA, ATP8A1, ATP11A, PREX1, PIGU, PIGL, PLSCR1, PLCB3, PLCZ1, PLCB2, PIGX, PLCXD2, PTDSS2, ATP11B, PIK3CG, PIP4P2, PIK3CB, PLCH2, PLCH1, PTEN, PLCXD3, PLSCR3, INPPL1, PLCB1, PIGQ,
ASAP1, PTDSS1, PIK3C3, PIGA, ATP10A, PLCXD1, PLCD3, PLCB4, PLSCR2, PIGO, TPTE2, PIGM, PIK3CD, PIGG, INPP5D, PITPNM1, PLSCR5, PIGH, PIGB, PIGV, PLCE1, PIGY, PLCD4, CAVIN2, ATP8B3,
ATP8B4, ATP8B2, ATP10D, PIGW, PIP4P1, PIGN, PLCG1, ATP10B, PIK3CA, PLCG2, PIGZ, PLTP, PITPNM2, ATP11C, ACAP1, PLSCR4, ATP8A2, PIGC, PITPNB, PIGF, PISD, PLCD1, PLA1A, ATP8B1, PIGS,
PLEKHA8, ATP9A, PITPNC1, PITPNM3, PIGT

Gene list: PI(18:2(9Z,12Z)/20:1(11Z))
Link: http://www.hmdb.ca/metabolites/HMDB09852
